Organism: Homo sapiens
Source: miEAA, GO Annotations indirect mature

microRNAs (16):
- hsa-miR-4778-5p
- hsa-miR-4652-3p
- hsa-miR-1279
- hsa-miR-5699-5p
- hsa-miR-4668-5p
- hsa-miR-376a-3p
- hsa-miR-4632-3p
- hsa-miR-186-5p
- hsa-miR-6746-3p
- hsa-miR-92a-3p
- hsa-miR-6793-3p
- hsa-miR-149-5p
- hsa-miR-4762-5p
- hsa-miR-128-3p
- hsa-miR-376b-3p
- hsa-miR-3655

microRNA set: centrosome separation (GO:0051299)
